Gene set: TGFBR1
Species: Homo sapiens
Database: Harmonizome dataset KEA Substrates of Kinases
Description: transforming growth factor, beta receptor 1. The protein encoded by this gene forms a heteromeric complex with type II TGF-beta receptors when bound to TGF-beta, transducing the TGF-beta signal from the cell surface to the cytoplasm. The encoded protein is a serine/threonine protein kinase. Mutations in this gene have been associated with Loeys-Dietz aortic aneurysm syndrome (LDAS). Multiple transcript variants encoding different isoforms have been found for this gene. [provided by RefSeq, Aug 2008] (NCBI Entrez Gene Database, 7046)
Link: http://www.ncbi.nlm.nih.gov/gene/7046
Set type: kinase
Association: substrate-kinase associations from low-throughput or high-throughput phosphoproteomics data
Measurement: association by data aggregation

Genes (10):
- TGFBR2 (transforming growth factor beta receptor 2)
- TRAF6 (TNF receptor associated factor 6)
- TP63 (tumor protein p63)
- SMAD1 (SMAD family member 1)
- TSSK1B (testis specific serine kinase 1B)
- SMAD2 (SMAD family member 2)
- EEF1A1 (eukaryotic translation elongation factor 1 alpha 1)
- TSSK4 (testis specific serine kinase 4)
- ENG (endoglin)
- TTPAL (alpha tocopherol transfer protein like)
